fan-shaped body layer 8
Drosophila melanogaster, Alliance of Genome Resources curated wild-type expression

Eighth-most ventral layer of the fan-shaped body. It is the widest layer and the most dorsal layer with a columnar architecture (Wolff et al., 2015).

Identifier: FBbt:00110656
Synonyms: fan shaped body layer 8; superior arch
Parent terms: is a fan-shaped body layer; part of adult dorsal fan-shaped body

Genes expressed here (5):
- gce (germ cell-expressed bHLH-PAS): (adult stage, in situ reporter) PMID:28522854
- lncRNA:let7C (let-7 Complex): (adult stage, in situ reporter) PMID:23160410
- mir-let7 (let-7): (adult stage, in situ reporter) PMID:23160410
- NPF (neuropeptide F): (adult stage, immunohistochemistry) PMID:19837040
- Slob (Slowpoke binding protein): (adult stage, in situ reporter) PMID:24133277
